microRNA set: GO0016571 histone methylation
Species: Homo sapiens
Database: miEAA, miRWalk GO mature

microRNAs (43):
hsa-miR-30a-5p, hsa-miR-192-5p, hsa-miR-30e-5p, hsa-miR-615-3p, hsa-miR-23b-3p, hsa-miR-423-5p, hsa-miR-301a-3p, hsa-miR-19a-3p, hsa-miR-124-3p, hsa-miR-186-5p, hsa-miR-122-5p, hsa-miR-17-5p, hsa-miR-196b-5p, hsa-miR-335-5p, hsa-miR-92a-3p, hsa-miR-199a-5p, hsa-miR-195-5p, hsa-miR-448, hsa-miR-484, hsa-miR-17-3p, hsa-miR-155-5p, hsa-miR-199a-3p, hsa-miR-877-3p, hsa-miR-149-5p, hsa-miR-212-3p,
hsa-miR-802, hsa-miR-320b, hsa-miR-331-3p, hsa-let-7e-5p, hsa-miR-378a-5p, hsa-miR-148b-3p, hsa-miR-10b-5p, hsa-miR-425-3p, hsa-miR-21-5p, hsa-miR-30b-5p, hsa-miR-296-3p, hsa-miR-1-3p, hsa-miR-191-5p, hsa-miR-330-3p, hsa-miR-375-3p, hsa-miR-125b-5p, hsa-miR-27b-3p, hsa-miR-548b-3p
